Curated Gene Ontology annotations of one organism
Evidence codes: EXP inferred from experiment; IDA direct assay; ISS sequence or structural similarity

extracellular region (cellular component, GO:0005576)
- CUTAB1 (Cutinase): located in, ISS

nucleus (cellular component, GO:0005634)
- vf19 (C2H2-type transcription factor vf19): part of, IDA PMID:22185468

cutinase activity (molecular function, GO:0050525)
- CUTAB1: enables, ISS

geranylgeranyl diphosphate synthase activity (molecular function, GO:0004311)
- bsc8 (Fusicoccadiene synthase): enables, EXP PMID:19097780

protein serine kinase activity (molecular function, GO:0106310)
- HOG1 (Mitogen-activated protein kinase HOG1): enables, ISS

symbiont-mediated disruption of host cell wall (biological process, GO:0052009)
- PL1332 (Pectate lyase): involved in, EXP PMID:25996954

Organism: Alternaria brassicicola
